# mRNA 3'-end processing

Organism: Bos taurus
Source: Gene Ontology annotations
Aspect: biological process
Evidence codes: IBA biological aspect of ancestor; IEA electronic annotation; ISS sequence or structural similarity

Any process involved in forming the mature 3' end of an mRNA molecule.

Genes annotated directly (8):
- CSTF2 (cleavage stimulation factor subunit 2): involved in, IEA; ISS
- TENT2 (terminal nucleotidyltransferase 2): involved in, ISS; IBA; IEA
- PAF1 (PAF1 homolog, Paf1/RNA polymerase II complex component): involved in, ISS; IEA
- RPRD1A (regulation of nuclear pre-mRNA domain containing 1A): involved in, IBA
- MTPAP (mitochondrial poly(A) polymerase): involved in, IBA
- NUDT21 (nudix hydrolase 21): involved in, IEA; ISS
- CPSF4 (cleavage and polyadenylation specific factor 4): involved in, IBA
- CPSF3 (cleavage and polyadenylation specific factor 3): involved in, IEA; ISS

Genes annotated directly: involved in, IEA (21):
- CDC73 (cell division cycle 73)
- CLP1 (cleavage factor polyribonucleotide kinase subunit 1)
- CNPY4 (canopy FGF signaling regulator 4)
- CPSF2 (cleavage and polyadenylation specific factor 2)
- CPSF6 (cleavage and polyadenylation specific factor 6)
- CPSF7 (cleavage and polyadenylation specific factor 7)
- CSTF1 (cleavage stimulation factor subunit 1)
- CSTF2T (cleavage stimulation factor subunit 2 tau variant)
- CSTF3 (cleavage stimulation factor subunit 3)
- E1BAB2
- LEO1 (LEO1 homolog, Paf1/RNA polymerase II complex component)
- LOC112441581 (RNA polymerase II subunit A C-terminal domain phosphatase SSU72 like protein 3-like)
- LOC112441582 (RNA polymerase II subunit A C-terminal domain phosphatase SSU72 like protein 5-like)
- LOC112445820 (RNA polymerase II subunit A C-terminal domain phosphatase SSU72-like)
- PAPOLA (poly(A) polymerase alpha)
- PCF11 (PCF11 cleavage and polyadenylation factor subunit)
- RPRD1B (regulation of nuclear pre-mRNA domain containing 1B)
- SSU72 (SSU72 homolog, RNA polymerase II CTD phosphatase)
- SYMPK (symplekin scaffold protein)
- WDR33 (WD repeat domain 33)
- ZCCHC8 (zinc finger CCHC-type containing 8)

Further genes annotated to more specific terms (5):
- ANGEL1 (angel homolog 1)
- TUT1 (terminal uridylyl transferase 1, U6 snRNA-specific)
- LSM11 (LSM11, U7 small nuclear RNA associated)
- SLBP (stem-loop histone mRNA binding protein)
- ANGEL2 (angel homolog 2)

Identifier: GO:0031124
Synonyms: mRNA 3' end processing
Parent terms: is a mRNA processing; is a RNA 3'-end processing
Child terms with annotated genes: mRNA 3'-end processing by stem-loop binding and cleavage (4); mitochondrial mRNA 3'-end processing (2); mRNA alternative polyadenylation (3); co-transcriptional mRNA 3'-end processing, cleavage and polyadenylation pathway (10)
